Signature: Leukemia_Teuffel04_125genes
Species: Homo sapiens
Database: GeneSigDB
Description: Supplemental Table C: 125 probe sets discriminating between SR-TEL-AML1 and HR patients without distinct cytogenetic alteration
Tissue: Leukemia
Study organism: Human
Platform: affy_U133A
Source paper: PMID 15257931, SuppTableC1

Genes (116):
- AC024575.1
- ANKLE2 (ankyrin repeat and LEM domain containing 2)
- ANXA2 (annexin A2)
- ANXA2P2 (annexin A2 pseudogene 2)
- APP (amyloid beta precursor protein)
- APRT (adenine phosphoribosyltransferase)
- ARHGEF4 (Rho guanine nucleotide exchange factor 4)
- ATF4 (activating transcription factor 4)
- ATP5F1E (ATP synthase F1 subunit epsilon)
- CALU (calumenin)
- CANT1 (calcium activated nucleotidase 1)
- CCDC69 (coiled-coil domain containing 69)
- CCNH (cyclin H)
- CEP135 (centrosomal protein 135)
- CHCHD7 (coiled-coil-helix-coiled-coil-helix domain containing 7)
- CHI3L2 (chitinase 3 like 2)
- COTL1 (coactosin like F-actin binding protein 1)
- CTD-2514K5.2
- CYB5R2 (cytochrome b5 reductase 2)
- DSN1 (DSN1 component of MIS12 kinetochore complex)
- EEF1B2P3 (eukaryotic translation elongation factor 1 beta 2 pseudogene 3)
- EIF3E (eukaryotic translation initiation factor 3 subunit E)
- EIF5A (eukaryotic translation initiation factor 5A)
- ELK3 (ETS transcription factor ELK3)
- ERCC6 (ERCC excision repair 6, chromatin remodeling factor)
- EXOC7 (exocyst complex component 7)
- FAM193A (family with sequence similarity 193 member A)
- FBL (fibrillarin rRNA 2'-O-methyltransferase)
- FCRL2 (Fc receptor like 2)
- HNRNPH3 (heterogeneous nuclear ribonucleoprotein H3)
- IGFBP7 (insulin like growth factor binding protein 7)
- ITPR3 (inositol 1,4,5-trisphosphate receptor type 3)
- LBX1 (ladybird homeobox 1)
- LMNB2 (lamin B2)
- MAML1 (mastermind like transcriptional coactivator 1)
- MARCHF6 (membrane associated ring-CH-type finger 6)
- MARS1 (methionyl-tRNA synthetase 1)
- MGST3 (microsomal glutathione S-transferase 3)
- MICAL2 (microtubule associated monooxygenase, calponin and LIM domain containing 2)
- MRPS33 (mitochondrial ribosomal protein S33)
- NAP1L1 (nucleosome assembly protein 1 like 1)
- NCAPH (non-SMC condensin I complex subunit H)
- NDUFB11 (NADH:ubiquinone oxidoreductase subunit B11)
- NMT2 (N-myristoyltransferase 2)
- NSMF (NMDA receptor synaptonuclear signaling and neuronal migration factor)
- PABPC1 (poly(A) binding protein cytoplasmic 1)
- PHB2 (prohibitin 2)
- PHF2 (PHD finger protein 2)
- PIDD1 (p53-induced death domain protein 1)
- PPP1R7 (protein phosphatase 1 regulatory subunit 7)
- PTP4A3 (protein tyrosine phosphatase 4A3)
- RFWD3 (ring finger and WD repeat domain 3)
- RHOB (ras homolog family member B)
- RIPOR1 (RHO family interacting cell polarization regulator 1)
- RLIM (ring finger protein, LIM domain interacting)
- RP1-99E18.2
- RP11-111F16.2
- RP11-466H18.1
- RP11-473I1.1
- RP3-507I15.1
- RP4-595K12.1
- RP5-1068H6.3
- RP6-11O7.2
- RPL10A (ribosomal protein L10a)
- RPL13 (ribosomal protein L13)
- RPL18 (ribosomal protein L18)
- RPL22 (ribosomal protein L22)
- RPL24 (ribosomal protein L24)
- RPL27 (ribosomal protein L27)
- RPL30 (ribosomal protein L30)
- RPL31 (ribosomal protein L31)
- RPL37 (ribosomal protein L37)
- RPL9P7 (ribosomal protein L9 pseudogene 7)
- RPLP0 (ribosomal protein lateral stalk subunit P0)
- RPS10 (ribosomal protein S10)
- RPS10P2 (ribosomal protein S10 pseudogene 2)
- RPS11 (ribosomal protein S11)
- RPS15A (ribosomal protein S15a)
- RPS17 (ribosomal protein S17)
- RPS17P5 (ribosomal protein S17 pseudogene 5)
- RPS18 (ribosomal protein S18)
- RPS19 (ribosomal protein S19)
- RPS24 (ribosomal protein S24)
- RPS25 (ribosomal protein S25)
- RPS27 (ribosomal protein S27)
- RPS27A (ribosomal protein S27a)
- RPS28 (ribosomal protein S28)
- RPS29 (ribosomal protein S29)
- RPS3A (ribosomal protein S3A)
- RPS7 (ribosomal protein S7)
- S100A4 (S100 calcium binding protein A4)
- S100A6 (S100 calcium binding protein A6)
- SERP1 (stress associated endoplasmic reticulum protein 1)
- SLC28A1 (solute carrier family 28 member 1)
- SMARCA4 (SWI/SNF related BAF chromatin remodeling complex subunit ATPase 4)
- SNORA64 (small nucleolar RNA, H/ACA box 64)
- SNORA67 (small nucleolar RNA, H/ACA box 67)
- SNORA69 (small nucleolar RNA, H/ACA box 69)
- SNORA7A (small nucleolar RNA, H/ACA box 7A)
- SNORD35A (small nucleolar RNA, C/D box 35A)
- SNORD38A (small nucleolar RNA, C/D box 38A)
- SNORD54 (small nucleolar RNA, C/D box 54)
- SPINK2 (serine peptidase inhibitor Kazal type 2)
- ST6GALNAC4 (ST6 N-acetylgalactosaminide alpha-2,6-sialyltransferase 4)
- TBC1D9 (TBC1 domain family member 9)
- TERF2 (telomeric repeat binding factor 2)
- TMCO6 (transmembrane and coiled-coil domains 6)
- TMEM268 (transmembrane protein 268)
- TMSB10 (thymosin beta 10)
- TNS1 (tensin 1)
- TRIM16L (tripartite motif containing 16 like (pseudogene))
- TSPYL5 (TSPY like 5)
- TYROBP (transmembrane immune signaling adaptor TYROBP)
- UBA52 (ubiquitin A-52 residue ribosomal protein fusion product 1)
- UQCRB (ubiquinol-cytochrome c reductase binding protein)
- WBP1L (WW domain binding protein 1 like)
